Organism: Mus musculus
Source: Gene Ontology annotations
Aspect: cellular component
Evidence codes: IC inferred by curator

Genes annotated directly (1):
- Papss1 (3'-phosphoadenosine 5'-phosphosulfate synthase 1): part of, IC PMID:12414806

GO term: sulfate adenylyltransferase complex (ATP)
An enzyme complex that catalyzes the formation adenylylsulfate from sulfate and ATP.
Identifier: GO:0009336
Synonyms: sulphate adenylyltransferase complex (ATP)
Parent terms: is a adenylyltransferase complex; part of cytoplasm
